microRNA: hsa-miR-548ah-3p
Species: Homo sapiens
Database: DIANA-TarBase v9

Targets supported by qCLASH (1):
TVP23B
